Pathway: Tyrosinemia Type 2 (or Richner-Hanhart Syndrome)
Species: Mus musculus
Database: SMPDB, Enrichment Map gene sets
Identifier: SMP0000369
Note: members projected from human orthologs

Genes (11):
- Gstz1 (glutathione transferase zeta 1 (maleylacetoacetate isomerase))
- Yars1 (tyrosyl-tRNA synthetase 1)
- Farsa (phenylalanyl-tRNA synthetase, alpha subunit)
- Fah (fumarylacetoacetate hydrolase)
- Il4i1 (interleukin 4 induced 1)
- Got1 (glutamic-oxaloacetic transaminase 1, soluble)
- Farsb (phenylalanyl-tRNA synthetase, beta subunit)
- Pah (phenylalanine hydroxylase)
- Hgd (homogentisate 1, 2-dioxygenase)
- Tat (tyrosine aminotransferase)
- Hpd (4-hydroxyphenylpyruvic acid dioxygenase)
